Set: r2 part of vestibular nucleus Y
Species: Mus musculus (genes given as human orthologs)
Database: Harmonizome dataset Allen Brain Atlas Adult Mouse Brain Tissue Gene Expression Profiles
Set type: tissue
Association: gene-tissue associations by differential expression of gene across tissues
Measurement: gene expression by in situ hybridization

High expression (1058):
RFTN2 CD2AP CHGB VEGFC NDUFAF4 KRTDAP EIF2AK1 LPO MOK PCK1 POU4F2 ZNRF2 TRIM14 SYPL2 METTL16 HMGXB4 CABLES2 TK1 IPO8 MYOM2 ZFTRAF1 RBAK ANKIB1 COG7 POLR1E
ANKS1A VIPAS39 PNKP CUL5 PRMT9 LOXL2 WDFY2 LRRC8A ZNF585A SIRT2 PREB ZFP41 TCAP NDUFS6 CBLC HIGD1B ACAT1 PTH C1orf162 WDR59 TPT1 C6orf120 NAT9 BAX AP5Z1
FSAF1 TULP1 ORAI3 RNF133 LRIF1 MBNL2 HNRNPH2 INKA1 TCHP SOCS4 PROX2 CWF19L2 LPAR4 SLC10A6 ATP1A4 LRRC59 LRIG2 NCBP1 UFM1 ADGRA3 PIDD1 FRAT2 LRRC1 NUP37 TOP1MT
ALKBH2 BLNK TMEM98 KIF1C NOL12 CFAP263 CATSPER2 ASXL1 JPT2 ZDHHC3 LTBP3 DOK7 SMIM8 LAMTOR4 GTF2B PKD2 FAP F5 ID3 HSD17B12 ZNF354C NMUR1 ZNF454 ACSS2 TMEM151B
BMPR1A CCT3 MCM7 RCBTB1 RILP TSEN15 IL2RA CROT PTTG1 EIF2AK4 LRFN4 RYR1 ZMAT1 S100A8 SAMD4A GPR119 TIFA MGMT PIF1 LRRC10B IKZF2 NDUFB3 SUGT1 SETD7 CTNNA1
GUCY2F DTX1 GOLIM4 CRB2 TMC7 IRX3 KAZALD1 FAM227B VAX2 PCDHB11 CHCHD10 CFAP65 TREML2 NR0B2 SRARP IBA57 FBXW8 F13A1 TMEM240 SOWAHB GRIN1 BCL2L15 PALS1 MRPL4 PLA2G12A
PCID2 OTUD4 ADAM2 SIAE FDXACB1 EMX2 GPX7 NR6A1 TRPC7 MUCL3 TGFBRAP1 PEAR1 RPP14 CD164L2 ADAMTS4 SYPL1 HNRNPA2B1 ELOVL5 NOB1 MARVELD3 TRABD GBGT1 SKIC2 VARS2 GP2
ZFAND1 CCDC159 ZFP91 MYO1D IL12RB2 LRP2BP PROCR BBS2 LAPTM4A SLC25A20 SLC30A9 PPP1R14B KIAA1191 SLC35E3 ETNK2 TMEM26 TOM1L2 TEN1 DUSP12 MIB2 CENPB TMEM242 HCFC1R1 JHY DIP2A
IFT172 JMJD6 P2RY1 S100A1 SCFD2 IL17F GAS2 SELENOP ZNF12 PCF11 OCLN GFER TBCB ZFYVE1 APP STX1B KLHL9 TSC1 ZNF274 TPRA1 ARL3 ZFP62 SMAD7 MYH4 ACYP2
CERS2 PTAFR BCAN EFCAB14 ADGRA2 XAF1 RNF24 FBXO40 TXN STK24 PCOLCE2 IDH3G PRR15 COQ9 S1PR2 ACVRL1 ATP6V0A4 CASS4 TBC1D9 SNX14 NGDN ARL1 IDE RAB10 PDE6H
ADGRF3 MKKS ESAM APOL2 MAGEA10 TOMM40L LIAT1 TBATA FKBP8 PACS2 VAMP7 NQO2 NAALAD2 KLK6 PAN2 EIF2S3 HP SEPHS2 PLEKHH1 CCND3 MDGA1 ZBBX SLC12A2 FAF1 CA7
RAB3IL1 YEATS2 FLVCR1 IKZF5 IL6ST ST8SIA1 CASQ1 TMEM94 IFT88 DMC1 DENR SYNE4 DRC3 PKLR CAPRIN1 CHP2 GNA14 FLI1 CDS1 ADAP2 CDK6 DBI HELB ANKH PID1
WSCD1 IQSEC3 PRXL2C HCCS SLC25A31 ARMH1 GLP2R PPP2R2D MOBP RAD23A RSBN1 JMY PTGIR RNASEL APOE HDX OR8I2 TMEM255B RRAGB EIF3J ZNF551 KLF12 PLCD4 MAP2K6 MECR
TTC21B ZNF691 TAF1C ATP6V1G3 NUP42 ANKRD9 FBN2 P2RX4 CRYAB DDA1 PKD2L1 RPUSD4 GEN1 GGACT ZNF8 NHLRC2 HIF1AN ESRRB ELMO3 CCDC25 NECTIN4 TDRP ADPRHL1 CSAD GGA2
TMEM50B AMOTL2 LOXL4 AK8 LTBP4 H2AJ EGFL6 ACSM3 TMEM256 PAX5 DNAJA4 SLC22A8 EPAS1 SDHA HADHA HOXA5 RASA4 CYP4A11 DCST1 GATM ZSWIM4 ABHD3 SPAG8 ERBB3 DCTD
ATP5MG HINFP CARD9 KMT2B UNC13D FN1 CDH3 RASSF8 CST8 TMEM186 TAS2R40 IPO7 ADGRG2 CCDC146 ANGEL2 ZNF212 EFS THSD7A PI4K2A CLEC12B P2RX5 UBXN2B DLGAP5 PLA2G4E PDCD10
NDRG1 ODAD3 NEURL3 COMMD7 CCL20 WDSUB1 NDUFA5 IL11RA ARMC7 DELE1 UNC45B ATP5PO MED23 ZNF688 GPR45 GOT1 DDX17 SPARC GM2A CD37 PRRT3 TTYH2 WNT11 ZNF217 RNF217
ORMDL2 LOC101928991 BACE1 THG1L GSTO1 MMP20 HAO1 PTCD3 ANAPC11 RANBP10 ODAD4 ZNF48 C14orf39 MTSS2 PLSCR3 PHPT1 CCNO CCDC177 RSPO4 PHACTR3 ZDHHC9 CTNNAL1 TNNI2 FBLN5 MOB1B
QKI BOD1L1 SLC38A1 RNF20 XAB2 KASH5 TNF PSAT1 NUP85 ATP12A OGDHL CCR1 PRXL2A MLLT1 TAS2R39 ARL13B CFAP126 LRIG3 ELOVL7 CES3 NEK4 CARD11 TRPM7 NRXN1 CCDC121
CDC42BPG DLAT DNLZ WDR36 RAD54L2 SRPRA NID2 GUSB F9 SKA2 MEN1 ACADSB TSACC DIPK1C TIMM8A ANXA9 PYROXD1 FNDC8 MFAP1 POLR2K PDS5B CBX4 MYF6 CFAP141 GNPDA1
SERINC3 MAPK14 EHD4 CYB5R1 RBM46 SOS1 KRTAP13-2 STK35 SASH1 PABIR1 OTC NUP153 FZD9 OLFML1 MYDGF PROSER1 TRIM17 FAM162A SERPINB12 ACTL7A BCAT1 PNPLA3 N4BP3 CENPU DNMBP
LAMTOR2 NEDD1 ZBTB26 SORBS3 BRF1 ABTB2 TBXA2R GNB5 FAM234A ARMCX2 DAZ2 SERPINB1 SECISBP2L TSLIG1 ARSA MFRP NDUFV2 FADS6 KRT34 C5AR1 SOX10 ETHE1 UBE4B ZNF780A XPO4
CPED1 ERLIN2 MEDAG NDUFS3 KIF5B ANLN SKP1 CYP2S1 CDCA5 TSNAXIP1 TRIM47 RINT1 FA2H PGAP6 PHF12 AIFM1 NCAPD2 ZFYVE26 IP6K3 SLC45A4 PABPN1L SIRT5 OIT3 IQUB CMC1
TAX1BP1 LDLRAP1 DUSP13B UBXN10 CYBC1 CNOT11 ANXA5 ANKRD13C SDF2 COL8A2 DNAJA2 ACADVL NKAIN1 CA14 COX10 IGFBP7 TMX2 NOL8 MIF4GD TRAF3IP3 DAAM2 ABHD8 SNORC ZMYND10 MDH1B
CCDC14 F2RL3 TLCD3A ALS2CL CST9L ICMT ANGPTL2 GPR61 RDH5 MOG EIF4G3 ZNF208 PARP12 GCKR RHOQ APBB3 C3orf38 KIAA1614 CCR3 GMNN LRRC20 PRELID2 GPR39 SLAIN2 HDAC1
HSPD1 FBXO46 DMRTC2 CFD BEST1 GLMN WLS TMEM267 TATDN1 INTS1 ADAM30 GLTPD2 FKBP9 KCNJ10 PGM3 TPCN1 IREB2 FUT9 DAAM1 KRT36 ZNF175 SLC6A17 UTRN IFT52 NDE1
SLC25A3 RAC2 NRM ZRANB3 SIX3 DBNDD2 DPF3 STK36 NOG DHRS9 WDR89 DCLRE1A CDKN2AIP BRSK1 THOC1 UNC5B RHOBTB3 GPR68 CPM C5orf52 PSCA IMPG2 GBF1 NHERF2 LYAR
ACY3 CEP295NL C15orf61 FBXW5 FNTB PYCR3 FBXO36 LSM11 MRPS2 SMOX MROH1 C14orf93 FSCN2 GLDN ZNHIT6 ZNF605 BOLA3 ENDOV CCDC126 SVIL GJC3 MAP7D1 FOXO3 CLIC4 WDR11
DHX34 DPY19L4 POMGNT2 TMEFF1 POLR3GL LSAMP SYT3 SUPV3L1 GIMAP1-GIMAP5 LTV1 TMCC2 NOP10 SLC12A9 DCAF12L2 RAB38 TBC1D1 RND3 SRGAP1 FBXO16 PDHX LRRC14 TRAF2 SEC14L3 S100A16 DAD1
SLC20A1 STAP1 VPS9D1 MTA3 RALGDS BCO1 NFASC INO80C TAF4B LCP1 NAALADL2 GRIN2D HPS4 IRX2 CAD TNFSF12 TOR1B PPP1R14A PDCL SCUBE2 BDH2 AGTR2 STAC2 PROKR2 IL12B
KCNG4 INPP4A AP4B1 GSTM5 GJA3 CDK8 PRSS38 ARHGEF19 ANKFN1 TMEM25 MPND PRPS2 KRT5 DNAJC19 INTS2 TUBA1B PRRG2 NXPH4 GREB1L EZR RPGRIP1 SVEP1 FAIM NIPAL1 PCDHGB5
C9orf50 LMTK1 CCT8L2 CGRRF1 ZNF322 SLC31A2 GCM1 ENPP6 TNXB CHCHD7 LIF SP6 LSMEM1 LRRC58 TLE6 HELQ ZCCHC4 SBNO1 RHOT1 INMT CUL3 PGPEP1 NHLRC3 NELL1 PTGFR
ITGB1BP2 CARD19 JKAMP PPP1R1B RBMX NDUFB6 GAL3ST2 MAG GP1BA GMPR2 GSN GOLT1A CEP76 TPP2 OLIG2 RTTN ZYG11A PIK3R6 DUSP23 LIFR ZNF317 GJA8 IQSEC1 SLC4A5 LAG3
SLC16A1 SPTA1 GLTP MISP ANKRD34B DDX20 BANF1 ELOA R3HCC1L STOML2 USP35 SMCR8 GARIN1B C11orf97 CYTH3 MAT1A UBAP1 ARIH2 DAZAP2 BAZ2B ARPC5L DDT FAM91A1 LRRC18 ANKRD40
ZBTB37 CABP7 COL18A1 PMP22 ACOX2 SLC25A13 RGCC CLDN11 POP5 SMYD4 HADHB SLC9A1 GRXCR1 NR1I3 KLHL26 HAS3 COL5A3 EPPK1 PIGM KCTD8 TPCN2 SEPTIN2 GRIN2C KRT80 ARMH4
TEKT1 SRP54 CANX ESRRG KERA GID8 ACER2 ATF1 SERF2 BCL2L1 SNPH CACNG7 MYADML2 TTC39B CYP27A1 GRIK4 PIK3C2B NFE2 RGL2 NAPG PEX13 SORL1 WWC2 SAP130 ZNF521
ACBD5 UNC119B SLC24A5 DHH NINJ1 MTREX TOGARAM1 SNCB VPS37C SDR9C7 HEMK1 SAT1 NIBAN2 ATP1A2 NDUFC1 SHB TDRD9 POMC TEDC2 PDE6D BZW2 S100A3 GPR150 TXLNA SYNDIG1
STEAP1 RARRES2 SV2A ITGB3BP KCNE2 PPM1J PPY TMPRSS12 DDX56 ADIPOR2 CEP192 MRPL17 DNAH12 CCR5 PRKCD PABPC1 TTR CA2 COX6A1 PVALB FAM219B LAMP1 GRID2 SLC25A33 S100B
INPP5J ST3GAL2 TMEM86A TMEM63A B3GNT4 BCL2L11 AK3 ARAP1 SCRN2 ANKAR TUSC1 GSS MPPED2 RNASE11 SEC11C OCA2 DRAP1 AFG3L2 EFHC2 KCNK7 CD81 FCMR R3HDML ALPK2 PGC
MAPK15 SLC22A14 GOLGA1 RBM8A EPPIN BFAR LONP2 ETFRF1 HEXIM1 GUCA2A FAM120A AIRE DNAH7 RDH11 PHLDB1 TERF2IP TRPS1 TBC1D22B UNC80 TAF3 SCYL1 MAPK13 DNM3 CFAP57 GTPBP3
SH2B1 ACTC1 ACOT2 ATP13A4 CXCR6 EXOSC6 STXBP4 CDYL ZC2HC1A LRP5 AMDHD1 KLHL38 FOXP3 CHCHD2 PRDM14 EXOC2 DGLUCY NDUFV1 CCDC158 CASQ2 RNF126 PKN3 PLCH2 LMF1 IZUMO1
COX6B2 C6orf47 MTUS2 ASIC1 FRMPD1 HMOX1 RDM1 CLTB SARM1 PPP2R1B TEX22 HAPLN2 PLPP5 TNR ECH1 GPANK1 NUDT13 PARPBP MROH7 MAD2L1BP NEO1 ANKRD53 FLT3 CISD3 PLP1
RIPK2 KCNQ1 ADSS1 OR4C45 SERTAD1 MRPS18A CDC16 CFAP53

Low expression (539):
CHMP6, BORCS5, OR6N1, GTF2A2, PDYN, MYO3B, IGF1, SMCO1, BPIFB4, FXYD7, HYAL1, PTX3, SSPN, HAUS2, ART1, SUSD2, HSPA2, PRRC2B, TRHDE, EHD2, PRKG2, PODNL1, OCIAD2, RHBDD1, CHSY1,
TMEM132D, GATA5, IGSF6, NPY, SOX6, USP12, CXCL2, THUMPD1, CLEC4M, EEF1B2, PPP6R3, RBM12B, STX1A, MVP, RPS6KA6, DCX, AMT, TMLHE, OTULINL, FABP4, RNF151, TMEM229A, TRIM27, TMEM74, ITGB1,
CPNE8, FCGR2B, AARSD1, PLEKHF2, FLRT3, RFX1, ZHX1, OR13C8, CCDC116, SP4, THNSL2, ANKRD39, USP19, ALOX12, PPP1R14C, ZAP70, UBE2K, MTMR6, ADAM17, WNT8A, ATP6AP1, ARL6, MED7, BRCA2, ADAMTS9,
PMS1, TAS1R1, MCFD2, CISH, PLCZ1, GRM7, LTF, PRKAR2B, GPR4, PROK2, SREBF2, DUSP2, LSM10, C6orf62, ERC2, PTPN1, FCHO2, PELI1, UTS2B, FERMT2, POU5F2, UBALD1, ZNF512B, YIPF5, SPACA3,
ANO2, NT5DC1, KPNA7, ARPC3, NME3, CHAC1, RNASE9, PTP4A3, BDNF, SNU13, TRIM39, ALKBH8, TRARG1, ARSK, FOXA1, BATF2, NSD3, SFRP4, ARHGEF17, PLEKHA3, CWC15, TMEM138, SETD2, GORASP2, CREB3L1,
SMARCA4, COLEC10, CCNE2, PREX1, PPEF1, KAT8, KPNB1, DCAF7, GABPA, MMP11, PRPF18, AP2A2, SPMAP2, SPRN, ALX4, LIMS1, ABCB11, TNFSF13, CD3D, AFM, ANKRD34C, SPRED3, RRAS2, ZNF711, ATG9B,
PCDHA7, WDR4, YJU2, THAP2, ATP6V0A2, EGLN3, C2CD4A, MIOX, RNF111, TIMP2, CALML5, TBX3, VPS11, NIN, RNF121, RSPO2, MFSD2A, KIF15, POU3F4, SRSF3, COPZ1, BCL11A, CTXN2, RAB11FIP4, POF1B,
ZSWIM9, SHCBP1L, SLC12A7, MED31, CRELD2, LIPK, RPF2, SYNGR2, PTPRO, IL1R2, MBD6, RPAP3, CHRNA5, DOCK11, SCN3B, TMED3, KCTD21, ZNF143, CEP120, GPR149, SCAI, C1QTNF2, NTSR1, CERS5, SH3YL1,
CDH13, RNF183, VANGL2, JCAD, LAT2, EYA4, PCDHGA11, SH3RF1, IGFBP3, MTMR9, CARTPT, ZFP36, IFT22, SCN2A, DBR1, LMAN2L, NAA15, SRD5A1, GALNT14, SLC35A1, RPL30, SELENOO, SLC25A32, CDC27, LRRC63,
B3GALNT1, EBI3, KCNQ5, NDC1, ASB1, UBL5, TCF20, KNSTRN, GGT1, TXNDC17, PTGS1, ODF2L, CTTNBP2NL, KCNK2, TGFB1I1, DDX39B, MACO1, RNF214, TMEM50A, LYPD1, RXFP3, CIC, TCTN3, SLC23A2, KEL,
TMEM253, CACFD1, CNNM1, ADCY6, FGA, BBS7, EMD, DCC, CENPM, PIGY, LRFN5, TFAP2C, GIGYF2, RAB12, DERA, BAG4, NLRC3, KDM6B, SARAF, CLEC4G, TMCO1, HPCAL4, RBM22, PPP4R2, KLK10,
CHSY3, TAF1, CXADR, GALNT18, PIK3IP1, CHFR, OR51I2, HOXD13, PITX2, CACNA1E, NXPH2, SSBP4, NPHP1, PITPNM3, KLK5, HOXB13, KCNA5, TENT2, ART5, ETFBKMT, TWF2, SESTD1, ZBTB7A, PHKA1, BMP3,
PTP4A1, CNGB3, COL25A1, SLC39A6, ABI2, CLSPN, POGLUT2, HOXD4, MDFI, GOLM2, CD36, ZNF239, CHST6, FLRT1, CCND1, LZTS3, DMBT1, KDF1, C6orf141, CMSS1, STC1, PRG3, ATXN1, GRB2, RAD51,
DMTF1, CDO1, SDF4, CEP89, VDR, IL1RAPL1, COPZ2, NCBP3, ZDHHC17, GSPT2, USP46, XRCC3, LCTL, HNRNPAB, ZNF235, PLEKHN1, EGR1, ARHGDIA, BRK1, NCOR1, PLIN2, MED1, BRWD3, ZFAND3, CLRN3,
GFPT2, TWSG1, ZNF496, COMMD10, BRINP3, ZNF628, DONSON, RPTN, CASP8, GALNT2, TMEM45B, TESK1, CAV2, MOS, MKRN3, ALDH3B1, ZNF667, RPL7L1, GAP43, KPRP, GPR19, EML6, GRIP1, NEURL4, CERS4,
CBLN2, PPEF2, BZW1, METTL2A, RFC5, XPO5, PSMA1, GNG2, CMTR1, PTPN5, VKORC1, SAG, SENP8, LENG1, DHX33, AKT1S1, PTK2B, DOC2A, DOK2, USF1, FAM81B, SMARCA5, CD163, SLC1A2, CACNA1D,
WDR12, RTL5, SLITRK1, LTK, PHC3, PCSK1, EPN2, SPATA16, PARP8, DDX55, ZCCHC18, MARCO, GATAD2B, TMEM44, CDH11, DSC2, GARNL3, BPNT1, ZNF281, DDR2, NBAS, TRIM44, WDR74, PXMP4, GBP6,
HS2ST1, PSKH1, DYNC2H1, RPS14, CRYBG1, MDP1, RBP3, MMP13, UTP18, CNTROB, LINGO2, CD5L, YBX3, ARL15, ST6GAL2, SLC5A7, CA5A, RPS6KB2, SPIDR, N4BP1, ZNF354A, C10orf90, GNG4, GPATCH8, LRRC69,
SLC27A5, TAB2, FREM2, CFAP299, CDKN2B, CHD8, R3HDM1, CNTN1, PLEKHM3, PTPN6, SLC61A1, SENP7, ERCC8, CYB561D2, YWHAE, SPAG5, FRMPD4, OXTR, GNAI2, GPRC6A, CCNT2, PRR12, SS18L2, CMBL, ERVFRD-1,
TIAL1, ZFR2, P4HB, FBXL7, CRYZ, RNF180, PSORS1C2, TSLIG2, SMARCC1, CHAF1A, UBQLN2, OPN4, CCSAP, LDB1, GATA6, EFNA2, TEX11, FBXO25, PTGER4, CPSF4L, SLC16A10, EFCC1, KRT17, ANO9, SLC25A35,
VOPP1, FAM76A, CNGA4, LYPD8, ZNF579, CEBPE, STARD3NL, ARFGEF3, SLC35D3, PNRC1, MYO5C, PLB1, ANKRD44, HCFC2, GTF2F1, NPC1L1, TMPRSS7, FAM53A, CLN8, ZBTB16, PLAUR, IGHMBP2, PDE4B, FAM117B, MICOS10,
OR2V2, UTP15, UGT2B17, LIX1, BOK, RNF168, GALNT17, PTPRZ1, UTP4, C16orf54, MBL2, RNF114, PSD, CD300LG
